regulation of type IV hypersensitivity
Mus musculus, Gene Ontology annotations

Any process that modulates the frequency, rate, or extent of type IV hypersensitivity, a type of inflammatory response.

Identifier: GO:0001807
Parent terms: is a regulation of T cell mediated immunity; is a regulation of hypersensitivity
Regulates: regulates type IV hypersensitivity
Child terms with annotated genes: negative regulation of type IV hypersensitivity (2); positive regulation of type IV hypersensitivity (1)
Aspect: biological process
Evidence codes: IMP mutant phenotype

Genes annotated directly (1):
- Fut7 (fucosyltransferase 7): involved in, IMP PMID:11535629

Further genes annotated to more specific terms (3):
Spn, Il20rb, Zp3
